Organism: Homo sapiens
Source: miEAA, miRTarBase mature

microRNAs (46):
hsa-miR-5680, hsa-miR-658, hsa-miR-25-5p, hsa-miR-6893-5p, hsa-miR-493-3p, hsa-miR-3153, hsa-miR-15b-5p, hsa-miR-590-3p, hsa-miR-5589-5p, hsa-miR-203b-3p, hsa-miR-4667-5p, hsa-miR-940, hsa-miR-3175, hsa-miR-4649-3p, hsa-miR-6733-5p, hsa-miR-1203, hsa-miR-6808-5p, hsa-miR-6763-5p, hsa-miR-342-3p, hsa-miR-6790-5p, hsa-miR-499b-3p, hsa-miR-1827, hsa-miR-4700-5p, hsa-miR-939-5p, hsa-miR-24-3p,
hsa-miR-3150a-3p, hsa-miR-6825-5p, hsa-miR-3689d, hsa-miR-4768-3p, hsa-miR-3140-5p, hsa-miR-302f, hsa-miR-4731-5p, hsa-miR-27a-3p, hsa-miR-7158-3p, hsa-miR-3659, hsa-miR-6739-5p, hsa-miR-4669, hsa-miR-1343-5p, hsa-miR-4668-5p, hsa-miR-219b-3p, hsa-miR-4658, hsa-miR-499a-3p, hsa-miR-4722-5p, hsa-miR-8089, hsa-miR-574-5p, hsa-miR-6851-5p

microRNA set: VPS35
